positive regulation of osteoblast differentiation
Xenopus laevis, Gene Ontology annotations

Any process that activates or increases the frequency, rate or extent of osteoblast differentiation.

Identifier: GO:0045669
Synonyms: up regulation of osteoblast differentiation; up-regulation of osteoblast differentiation; upregulation of osteoblast differentiation
Parent terms: is a positive regulation of cell differentiation; is a regulation of osteoblast differentiation
Regulates: positively regulates osteoblast differentiation
Aspect: biological process
Evidence codes: IEA electronic annotation

Genes annotated directly (1):
- runx2.L (RUNX family transcription factor 2 L homeolog): acts upstream of or within, IEA
